Takayasu arteritis
Homo sapiens, Orphanet rare diseases and associated genes

A rare predominantly large-vessel vasculitis that is characterized by affected aorta and its major branches, but also other large vessels, causing stenosis, occlusion, or aneurysm.

Identifier: ORPHA:3287
Parent terms: is a Systemic vasculitis associated with glomerulopathy; is a Predominantly large-vessel vasculitis; is a Rare pediatric vasculitis

Associated genes (3):
- HLA-B (major histocompatibility complex, class I, B): major susceptibility factor, PMID:23830516 PMID:23830507
- IL12B (interleukin 12B): major susceptibility factor, PMID:23830516 PMID:23830507
- MLX (MAX dimerization protein MLX): major susceptibility factor, PMID:23830516 PMID:23830507
